GO term: MLL1/2 complex
Species: Rattus norvegicus
Database: Gene Ontology annotations
Description: A protein complex that can methylate lysine-4 of histone H3, and which contains either of the protein subunits MLL1 or MLL2 in human, or equivalent in other species.
Identifier: GO:0044665
Synonyms: Trx-containing complex
Parent terms: is a histone methyltransferase complex
Child terms with annotated genes: MLL1 complex (32)
Aspect: cellular component
Evidence codes: IBA biological aspect of ancestor; IEA electronic annotation; ISO sequence orthology

Genes annotated directly (3):
- Kmt2b (lysine methyltransferase 2B): part of, IEA; ISO
- Men1 (menin 1): part of, IBA; ISO
- Rbbp5 (RB binding protein 5, histone lysine methyltransferase complex subunit): part of, IEA; ISO

Genes annotated directly: part of, ISO (5):
Hcfc1, Wdr5, Ash2l, Dpy30, Hcfc2

Further genes annotated to more specific terms (25):
- Kmt2a (lysine methyltransferase 2A)
- Chd8 (chromodomain helicase DNA binding protein 8)
- Kansl1 (KAT8 regulatory NSL complex subunit 1)
- Las1l (LAS1-like, ribosome biogenesis factor)
- Rnasek (ribonuclease K)
- Kat8 (lysine acetyltransferase 8)
- Bacc1 (BPTF associated chromatin complex component 1)
- Taf6 (TATA-box binding protein associated factor 6)
- Pelp1 (proline, glutamate and leucine rich protein 1)
- Taf9 (TATA-box binding protein associated factor 9)
- Ruvbl1 (RuvB-like AAA ATPase 1)
- Tex10 (testis expressed 10)
- Taf7 (TATA-box binding protein associated factor 7)
- Max (MYC associated transcriptional regulator X)
- Mcrs1 (microspherule protein 1)
- Taf1 (TATA-box binding protein associated factor 1)
- Rnf2 (ring finger protein 2)
- Prpf31 (pre-mRNA processing factor 31)
- E2f6 (E2F transcription factor 6)
- Phf20 (PHD finger protein 20)
- Ruvbl2 (RuvB-like AAA ATPase 2)
- Mga (MAX dimerization protein MGA)
- Senp3 (SUMO specific peptidase 3)
- Ino80c (INO80 complex subunit C)
- Taf4 (TATA-box binding protein associated factor 4)
